Organism: Canis lupus familiaris
Source: Gene Ontology annotations
Aspect: molecular function
Evidence codes: IBA biological aspect of ancestor; IEA electronic annotation

Genes annotated directly (4):
- ACAD11: enables, IEA
- ACAD9: enables, IEA
- ACADL: enables, IEA
- ACADM: enables, IEA; IBA

GO term: medium-chain fatty acyl-CoA dehydrogenase activity
Catalysis of the reaction: a medium-chain 2,3-saturated fatty acyl-CoA + H+ + oxidized [electron-transfer flavoprotein] = a medium-chain trans-(2E)-enoyl-CoA + reduced [electron-transfer flavoprotein]. A medium-chain fatty acid has an aliphatic tail containing 6 to 12 carbons.
Identifier: GO:0070991
Synonyms: MCAD activity
Parent terms: is a acyl-CoA dehydrogenase activity
